exopeptidase activity (GO:0008238)
Saccharomyces cerevisiae, YeastEnrichr library GO Molecular Function 2018

Set type: genes annotated to a Gene Ontology molecular function

Genes (11):
- AAP1 (arginine/alanine aminopeptidase)
- APE3 (aminopeptidase Y)
- APE4 (aspartyl aminopeptidase)
- CPS1 (Gly-Xaa carboxypeptidase)
- DUG1 (metallodipeptidase)
- DUG2 (glutamine amidotransferase subunit DUG2)
- DUG3 (glutamine amidotransferase subunit DUG3)
- ICP55 (aminopeptidase)
- LAP2 (bifunctional aminopeptidase/epoxide hydrolase)
- LAP3 (bleomycin hydrolase)
- STE13 (Ste13p)
